single-stranded DNA binding (GO:0003697)
Caenorhabditis elegans, WormEnrichr library Coexpression Predicted GO Molecular Function 2018

Set type: genes predicted for the term from their co-expression with genes already linked to it

Genes (66):
- tsp-12 (Tetraspanin-12)
- wee-1.3 (Membrane-associated tyrosine- and threonine-specific cdc2-inhibitory kinase wee-1.3)
- inx-22 (Innexin)
- slx-1 (Structure-specific endonuclease subunit SLX1 homolog)
- pie-1 (Pharynx and intestine in excess protein 1)
- mdt-8 (Mediator of RNA polymerase II transcription subunit 8)
- snpc-1.2 (SNAPc (Small Nuclear RNA Activating Complex) homolog)
- rfc-3 (Replication factor C subunit 3)
- icp-1 (Inner centromere protein ARK-binding domain-containing protein)
- C01G5.5 (NADP-dependent oxidoreductase domain-containing protein)
- exo-3 (DNA-(apurinic or apyrimidinic site) endonuclease;exodeoxyribonuclease III)
- wago-1 (Argonaute protein wago-1)
- cpb-3 (Cytoplasmic polyadenylation element-binding protein 3)
- aptf-3 (Transcription factor AP-2 C-terminal domain-containing protein)
- tbp-1 (TATA-box-binding protein)
- act-2 (Actin-2)
- bath-42 (BTB and MATH domain-containing protein 42)
- zen-4 (Kinesin-like protein)
- cyb-2.2 (Cyclin N-terminal domain-containing protein)
- rad-51 (DNA repair protein RAD51 homolog)
- ran-1 (GTP-binding nuclear protein ran-1)
- F40F8.11 (NADAR domain-containing protein)
- rpb-3 (DNA-directed RNA polymerase RpoA/D/Rpb3-type domain-containing protein)
- rnh-2 (Ribonuclease H2 subunit A)
- lex-1 (Tat-binding homolog 7)
- mei-1 (Meiotic spindle formation protein mei-1)
- puf-6 (Pumilio domain-containing protein 6)
- hira-1 (Protein HIRA;Protein HIRA-like C-terminal domain-containing protein)
- bub-3 (Mitotic checkpoint protein bub-3)
- tim-1 (Protein timeless homolog)
- pos-1 (RNA-binding protein pos-1)
- mig-5 (Segment polarity protein dishevelled homolog mig-5)
- dut-1 (dUTP diphosphatase)
- rfc-1 (Replication factor C subunit 1)
- mex-6 (Zinc finger protein mex-6)
- pcn-1 (Proliferating cell nuclear antigen)
- rcor-1 (REST corepressor rcor-1)
- ari-1.4 (Ariadne domain-containing protein;RBR-type E3 ubiquitin transferase)
- gld-3 (Defective in germ line development protein 3)
- cdc-25.1 (M-phase inducer phosphatase cdc-25.1)
- sut-6 (FHA domain-containing protein)
- zipt-2.4 (Zinc transporter ZIP3)
- spn-4 (RRM domain-containing protein)
- mop-25.3 (MO25-like protein 3)
- cdk-1 (Cyclin-dependent kinase 1)
- glh-3 (ATP-dependent RNA helicase glh-3)
- ergo-1 (Piwi domain-containing protein;Piwi-like protein ergo-1)
- orc-5 (Origin recognition complex subunit 5 C-terminal domain-containing protein)
- spd-2 (Spindle-defective protein 2)
- pash-1 (DRBM domain-containing protein)
- lin-54 (CRC domain-containing protein;Protein lin-54)
- ssup-72 (RNA polymerase II subunit A C-terminal domain phosphatase ssup-72)
- dscc-1 (Sister chromatid cohesion protein DCC1)
- orc-1 (Origin recognition complex subunit 1)
- npp-19 (Nucleoporin NUP35)
- daf-18 (Phosphatidylinositol 3,4,5-trisphosphate 3-phosphatase and dual-specificity protein phosphatase daf-18)
- mcm-10 (Protein MCM10 homolog)
- eri-1 (3'-5' exonuclease eri-1)
- mre-11 (Double-strand break repair protein mre-11)
- pold-1 (DNA polymerase delta catalytic subunit)
- drsh-1 (Ribonuclease 3)
- cyb-2.1 (G2/mitotic-specific cyclin-B)
- F52B5.2 (Protein kinase domain-containing protein)
- plk-1 (Serine/threonine-protein kinase plk-1)
- F56F11.4 (AAA+ ATPase domain-containing protein)
- hop-1 (Presenilin hop-1)
